Compound: glutamic acid
Species: Homo sapiens
Database: Probes & Drugs

Targets (37):
- GRM4 (glutamate metabotropic receptor 4): agonist; biochemical pActivity 5.1; cellular pActivity 5.5
- GRM2 (glutamate metabotropic receptor 2): agonist; biochemical pActivity 4.9; cellular pActivity 5.16
- GOT2 (glutamic-oxaloacetic transaminase 2): substrate
- GRIK2 (glutamate ionotropic receptor kainate type subunit 2): biochemical pActivity 6.46
- GRIN3B (glutamate ionotropic receptor NMDA type subunit 3B): biochemical pActivity 7.16; cellular pActivity 6.7
- CYP1A2 (cytochrome P450 family 1 subfamily A member 2): biochemical pActivity 4.4
- GRIK3 (glutamate ionotropic receptor kainate type subunit 3): biochemical pActivity 6.46
- GCLC (glutamate-cysteine ligase catalytic subunit): substrate
- GRIA3 (glutamate ionotropic receptor AMPA type subunit 3): biochemical pActivity 5.72; cellular pActivity 4.62
- GSR (glutathione-disulfide reductase): biochemical pActivity 4.32
- GRIA1 (glutamate ionotropic receptor AMPA type subunit 1): biochemical pActivity 6.34
- GRM6 (glutamate metabotropic receptor 6): agonist; biochemical pActivity 5.0; cellular pActivity 4.7
- GRIN3A (glutamate ionotropic receptor NMDA type subunit 3A): biochemical pActivity 7.16; cellular pActivity 6.7
- GLUD2 (glutamate dehydrogenase 2): substrate
- SLC1A6 (solute carrier family 1 member 6): cellular pActivity 4.89
- GRIK4 (glutamate ionotropic receptor kainate type subunit 4): biochemical pActivity 6.46
- SLC1A2 (solute carrier family 1 member 2): cellular pActivity 4.2
- GRIK1 (glutamate ionotropic receptor kainate type subunit 1): biochemical pActivity 6.46
- GRIA2 (glutamate ionotropic receptor AMPA type subunit 2): biochemical pActivity 6.34
- SLC1A3 (solute carrier family 1 member 3): cellular pActivity 4.87
- GRIA4 (glutamate ionotropic receptor AMPA type subunit 4): biochemical pActivity 6.34
- GPT2 (glutamic--pyruvic transaminase 2): substrate
- SLC1A1 (solute carrier family 1 member 1): cellular pActivity 4.5
- GRIN2A (glutamate ionotropic receptor NMDA type subunit 2A): biochemical pActivity 7.16; cellular pActivity 6.7
- GRIN2B (glutamate ionotropic receptor NMDA type subunit 2B): biochemical pActivity 7.16; cellular pActivity 6.7
- GRIN1 (glutamate ionotropic receptor NMDA type subunit 1): biochemical pActivity 7.16; cellular pActivity 6.7
- GRM7 (glutamate metabotropic receptor 7): agonist; cellular pActivity 5.93
- FFP: biochemical pActivity 4.3
- GRIK5 (glutamate ionotropic receptor kainate type subunit 5): biochemical pActivity 6.46
- GRM3 (glutamate metabotropic receptor 3): agonist; biochemical pActivity 5.4; cellular pActivity 5.92
- MURI: biochemical pActivity 4.55
- GRM8 (glutamate metabotropic receptor 8): agonist; biochemical pActivity 5.3; cellular pActivity 4.97
- GRIN2C (glutamate ionotropic receptor NMDA type subunit 2C): biochemical pActivity 7.16; cellular pActivity 6.7
- GRM5 (glutamate metabotropic receptor 5): agonist; biochemical pActivity 5.25; cellular pActivity 5.64
- GRM1 (glutamate metabotropic receptor 1): agonist; biochemical pActivity 4.9; cellular pActivity 5.98
- GRIN2D (glutamate ionotropic receptor NMDA type subunit 2D): biochemical pActivity 7.16; cellular pActivity 6.7
- GOT1 (glutamic-oxaloacetic transaminase 1): substrate
